Organism: Homo sapiens
Source: Harmonizome dataset HMDB Metabolites of Enzymes
Set type: metabolite
Association: protein-metabolite associations by manual literature curation
Measurement: association by literature curation

Genes (42):
- PLD4 (phospholipase D family member 4)
- ATP8A2 (ATPase phospholipid transporting 8A2)
- PLA2G4A (phospholipase A2 group IVA)
- PLA2G3 (phospholipase A2 group III)
- ATP11C (ATPase phospholipid transporting 11C (ATP11C blood group))
- PLA2G6 (phospholipase A2 group VI)
- PLD2 (phospholipase D2)
- PLSCR1 (phospholipid scramblase 1)
- ATP8B3 (ATPase phospholipid transporting 8B3)
- PEMT (phosphatidylethanolamine N-methyltransferase)
- PLA2G5 (phospholipase A2 group V)
- ATP11B (ATPase phospholipid transporting 11B (putative))
- ATP10D (ATPase phospholipid transporting 10D (putative))
- PLA2G12B (phospholipase A2 group XIIB)
- ATP11A (ATPase phospholipid transporting 11A)
- PLA2G10 (phospholipase A2 group X)
- ATP10B (ATPase phospholipid transporting 10B (putative))
- PEBP1 (phosphatidylethanolamine binding protein 1)
- NAPEPLD (N-acyl phosphatidylethanolamine phospholipase D)
- PLD3 (phospholipase D family member 3)
- PISD (phosphatidylserine decarboxylase)
- PLSCR4 (phospholipid scramblase 4)
- PLA2G2D (phospholipase A2 group IID)
- ATP8B2 (ATPase phospholipid transporting 8B2)
- PLSCR3 (phospholipid scramblase 3)
- PLA2G2F (phospholipase A2 group IIF)
- SELENOI (selenoprotein I)
- PLD1 (phospholipase D1)
- ATP8A1 (ATPase phospholipid transporting 8A1)
- PLTP (phospholipid transfer protein)
- ABHD4 (abhydrolase domain containing 4, N-acyl phospholipase B)
- CEPT1 (choline/ethanolamine phosphotransferase 1)
- PLSCR5 (phospholipid scramblase family member 5)
- ATP9A (ATPase phospholipid transporting 9A)
- ATP8B1 (ATPase phospholipid transporting 8B1)
- ATP8B4 (ATPase phospholipid transporting 8B4 (putative))
- ATP10A (ATPase phospholipid transporting 10A (putative))
- PLA2G2E (phospholipase A2 group IIE)
- PLA2G4B (phospholipase A2 group IVB)
- PLSCR2 (phospholipid scramblase 2)
- PLA2G1B (phospholipase A2 group IB)
- PEBP4 (phosphatidylethanolamine binding protein 4)

Gene list: PE(20:4(8Z,11Z,14Z,17Z)/22:5(4Z,7Z,10Z,13Z,16Z))
Link: http://www.hmdb.ca/metabolites/HMDB09439
